Organism: Homo sapiens
Source: Harmonizome dataset GO Biological Process Annotations 2025
Set type: biological process
Association: gene-biological process associations from curated gene annotations
Measurement: association by literature curation

Genes (16):
- ACBD5 (acyl-CoA binding domain containing 5)
- ATG2A (autophagy related 2A)
- ATG2B (autophagy related 2B)
- ATM (ATM serine/threonine kinase)
- PEX2 (peroxisomal biogenesis factor 2)
- PEX5 (peroxisomal biogenesis factor 5)
- PIK3C3 (phosphatidylinositol 3-kinase catalytic subunit type 3)
- PIK3R4 (phosphoinositide-3-kinase regulatory subunit 4)
- PJVK (pejvakin)
- RB1CC1 (RB1 inducible coiled-coil 1)
- SQSTM1 (sequestosome 1)
- USP30 (ubiquitin specific peptidase 30)
- WDR45 (WD repeat domain 45)
- WDR45B (WD repeat domain 45B)
- WIPI1 (WD repeat domain, phosphoinositide interacting 1)
- WIPI2 (WD repeat domain, phosphoinositide interacting 2)

Gene list: pexophagy
Link: http://amigo.geneontology.org/amigo/term/GO:0000425
